GO term: phosphotransferase activity, nitrogenous group as acceptor
Species: Macaca mulatta
Database: Gene Ontology annotations
Description: Catalysis of the transfer of a phosphorus-containing group from one compound (donor) to a nitrogenous group (acceptor).
Identifier: GO:0016775
Parent terms: is a transferase activity, transferring phosphorus-containing groups
Child terms with annotated genes: creatine kinase activity (4); protein histidine kinase activity (2)
Aspect: molecular function
Evidence codes: IEA electronic annotation

Genes annotated directly: enables, IEA (4):
CKB, CKM, CKMT2, LOC114669858

Further genes annotated to more specific terms (2):
NME1, NME2
